TEF (Homo sapiens): relations recorded in curated interaction databases

TEF interacts with BATF (BIND) [PMID 12805554]; BATF3 (BIND) [PMID 12805554]; CEBPG (BIND) [PMID 12805554]; DBP (BIND/HPRD) [PMID 12805554]; DDIT3 (BIND) [PMID 12805554]; DNM2 (IntAct) [PMID 32814053]; FOSL2 (BIND) [PMID 12805554]; HLF (BIND) [PMID 12805554]; HNF1A (BIND) [PMID 14988562]; HNF4A (BIND) [PMID 14988562]; MAX (BIND) [PMID 12808131]; MRPL28 (IntAct/BioGRID) [PMID 25416956]; NFE2L2 (IntAct/BioGRID) [PMID 32911434]; VIRMA (BioGRID) [PMID 29507755].